Organism: Homo sapiens
Source: Harmonizome dataset PFOCR Pathway Figure Associations 2024
Set type: pathway
Association: protein-pathway associations extracted from figures in published literature
Measurement: association by literature curation

Genes (15):
GSTA1, TNF, IL17A, IL6, GPX1, MAPK6, MAPK8, GPER1, CAT, IL1A, MAPK1, MAPK3, IL2, SOD1, SOD2

Gene list: PMC11281156__F6
Proposed cellular signal transduction pathway of TCBPA-induced cell inflammation in Jurkat cells (Pathway Figure Optical Character Recognition, )
Study: PMC11281156
Link: https://pfocr.wikipathways.org/figures/PMC11281156__F6.html
